# GO0048709 oligodendrocyte differentiation

Organism: Mus musculus
Source: miEAA, miRWalk GO mature

microRNAs (12):
- mmu-miR-124-3p
- mmu-miR-145a-5p
- mmu-miR-149-5p
- mmu-miR-17-5p
- mmu-miR-181a-5p
- mmu-miR-219a-5p
- mmu-miR-223-3p
- mmu-miR-26a-5p
- mmu-miR-324-3p
- mmu-miR-340-5p
- mmu-miR-425-5p
- mmu-miR-7b-5p
